# glycosaminoglycan metabolic process

Organism: Homo sapiens
Source: Gene Ontology annotations
Aspect: biological process
Evidence codes: IBA biological aspect of ancestor; IDA direct assay; IEA electronic annotation; IMP mutant phenotype; NAS non-traceable author statement

The chemical reactions and pathways involving glycosaminoglycans, any of a group of linear polysaccharides composed of repeating disaccharide units.

Genes annotated directly (5):
- CHST9 (carbohydrate sulfotransferase 9): involved in, NAS PMID:11139592
- CLN6 (CLN6 transmembrane ER protein): involved in, IMP PMID:16857350
- GNS (glucosamine (N-acetyl)-6-sulfatase): involved in, IEA
- HEXA (hexosaminidase subunit alpha): involved in, IDA PMID:11707436; IDA PMID:25645918; IBA; IEA
- HEXB (hexosaminidase subunit beta): involved in, IDA PMID:11707436; IDA PMID:25645918; IBA; IEA

Complexes and other annotated entities (3):
- Beta-hexosaminidase A complex: involved in, IDA PMID:25645918
- Beta-hexosaminidase B complex: involved in, IDA PMID:11707436
- Beta-hexosaminidase S complex: involved in, IDA PMID:11707436

Further genes annotated to more specific terms (54):
ABCC5, B3GALT6, B3GAT1, B3GAT3, B4GALT7, CD44, CEMIP, CEMIP2, EXT1, EXT2, FGF2, GALNT5, GCNT2, GUSB, HAS1, HAS2, HAS3, HMMR, HS3ST1, HS3ST2, HS3ST3A1, HS3ST3B1, HYAL1, HYAL2, HYAL3,
HYAL4, IDS, IDUA, IL1B, ITIH1, ITIH2, ITIH3, ITIH4, ITIH5, ITIH6, LYG1, LYG2, LYVE1, PGLYRP1, PGLYRP2, PGLYRP3, PGLYRP4, PXYLP1, SGSH, SLC9A1, SPAM1, STAB2, TGDS, TGFB1, TNFAIP6,
UGDH, UXS1, XYLT1, XYLT2

Identifier: GO:0030203
Synonyms: glycosaminoglycan metabolism
Parent terms: is a aminoglycan metabolic process
Child terms with annotated genes: peptidoglycan metabolic process (6); glycosaminoglycan biosynthetic process (24); glycosaminoglycan catabolic process (27); hyaluronan metabolic process (29)
